# estradiol biosynthetic pathway

Organism: Rattus norvegicus
Source: Rat Genome Database Pathway Ontology annotations
Evidence codes: ISO sequence orthology; TAS traceable author statement

Those metabolic reactions involved in the synthesis of estradiol, the major C18 steroid hormone. The term generally refers to the 17 beta isomer, the most potent form of estrogen.

Genes annotated directly (15):
- Fdx1 (ferredoxin 1): ISO PMID:18821018
- Cyp19a1 (cytochrome P450, family 19, subfamily a, polypeptide 1): ISO PMID:18821018
- Hsd3b2 (hydroxy-delta-5-steroid dehydrogenase, 3 beta- and steroid delta-isomerase 2): ISO PMID:15583024
- Hsd17b2 (hydroxysteroid (17-beta) dehydrogenase 2): ISO PMID:15583024
- Hsd17b1 (hydroxysteroid (17-beta) dehydrogenase 1): TAS PMID:15583024; ISO PMID:18821018
- Cyp11a1 (cytochrome P450, family 11, subfamily a, polypeptide 1): ISO PMID:17926129
- Star (steroidogenic acute regulatory protein): ISO PMID:18821018
- Por (cytochrome p450 oxidoreductase): ISO PMID:17926129
- Hsd17b3 (hydroxysteroid (17-beta) dehydrogenase 3): ISO PMID:18821018
- Sult2a1 (sulfotransferase family 2A member 1): ISO PMID:18821018
- Fdxr (ferredoxin reductase): ISO PMID:18821018
- Cyp17a1 (cytochrome P450, family 17, subfamily a, polypeptide 1): ISO PMID:17926129
- Sts (steroid sulfatase): ISO PMID:21693170
- Hsd3b1 (hydroxy-delta-5-steroid dehydrogenase, 3 beta- and steroid delta-isomerase 1): ISO PMID:15583024
- Sult1e1 (sulfotransferase family 1E member 1): ISO PMID:21693170

Identifier: PW:0000781
Parent terms: is a C18-steroid hormone biosynthetic pathway
